# positive regulation of release of cytochrome c from mitochondria

Organism: Homo sapiens
Source: Harmonizome dataset GO Biological Process Annotations
Set type: biological process
Association: gene-biological process associations from curated gene annotations
Measurement: association by literature curation

Any process that increases the rate, frequency or extent of release of cytochrome c from mitochondria, the process in which cytochrome c is enabled to move from the mitochondrial intermembrane space into the cytosol, which is an early step in apoptosis and leads to caspase activation. (Gene Ontology, GO_0090200)

Genes (27):
BAD, BAK1, BAX, BCL2L11, BID, BIK, BMF, BNIP3, CIDEB, COA8, DNM1L, FAM162A, GPER1, HRK, MFF, MLLT11, MMP9, MOAP1, PDCD5, PINK1, PLA2G6, PLAUR, PMAIP1, PPIF, PYCARD,
TNFSF10, TP53

Link: http://amigo.geneontology.org/amigo/term/GO:0090200
